plasminogen deficiency type I
Homo sapiens, Rat Genome Database disease ontology annotations

A syndrome characterized by decreased serum plasminogen activity, decreased plasminogen antigen levels, and chronic mucosal pseudomembranous lesions typically manifesting as ligneous conjunctivitis that has material basis in homozygous or compound heterozygous mutation in PLG on chromosome 6q26.

Identifier: DOID:0111592
Synonyms: plasminogen deficiency, type 1
Parent terms: is a autosomal recessive disease; is a syndrome; is a conjunctivitis; is a Genetic Skin Diseases
Evidence codes: EXP inferred from experiment; IAGP association of genotype and phenotype

Genes annotated directly (1):
- PLG (plasminogen): EXP from CTD; IAGP from ClinVar; IAGP from OMIM; 2 more
